Organism: Mus musculus
Source: Mouse Genome Informatics, Mammalian Phenotype annotations of single-gene genotypes

Genes whose perturbation gives this phenotype (4):
- Fgfr2 (fibroblast growth factor receptor 2): Fgfr2<tm4Lni>/Fgfr2<tm4Lni> PMID:15316116
- Pax9 (paired box 9): Pax9<tm1Rbal>/Pax9<tm1Rbal> PMID:34615475
- Rarg (retinoic acid receptor, gamma): Rarg<tm1Ipc>/Rarg<tm1Ipc> PMID:8388780; Rarg<tm1Blt>/Rarg<tm1Blt> PMID:7631783
- Traf4 (TNF receptor associated factor 4): Traf4<tm1Mrio>/Traf4<tm1Mrio> PMID:11943846

Phenotype: fused tracheal cartilage rings
fusion of some or all of the incomplete C- or U-shaped rings of hyaline cartilage that support the trachea and prevent it from collapsing
Identifier: MP:0004552
Synonyms: fused tracheal rings; fusion of tracheal cartilage rings; tracheal cartilage ring fusion
Parent terms: is a abnormal tracheal cartilage morphology
